Organism: Homo sapiens
Source: Harmonizome dataset InterPro Predicted Protein Domain Annotations
Set type: protein domain
Association: protein-protein domain associations by sequence similarity to domain signatures
Measurement: association by computational motif search

Genes (21):
CCL16, CCL7, CCL18, CCL5, CCL26, CCL13, CCL19, CCL23, CCL2, CCL28, CCL15, CCL3, CCL8, CCL14, CCL11, CCL17, CCL20, CCL22, CCL4L1, CCL3L3, CCL1

Gene set: CC chemokine, conserved site
Link: https://www.ebi.ac.uk/interpro/entry/IPR000827
